# GO0043231 intracellular membrane bounded organelle

Organism: Homo sapiens
Source: miEAA, miRWalk GO mature

microRNAs (219):
hsa-let-7a-3p, hsa-let-7a-5p, hsa-let-7b-5p, hsa-let-7c-5p, hsa-let-7d-5p, hsa-let-7e-5p, hsa-let-7f-5p, hsa-let-7g, hsa-let-7g-5p, hsa-let-7i-5p, hsa-miR-1-3p, hsa-miR-100-5p, hsa-miR-101-3p, hsa-miR-103a-3p, hsa-miR-106a-5p, hsa-miR-106b-3p, hsa-miR-106b-5p, hsa-miR-107, hsa-miR-10a-5p, hsa-miR-10b-5p, hsa-miR-1180-3p, hsa-miR-122-5p, hsa-miR-1224-5p, hsa-miR-1226-3p, hsa-miR-1229-3p,
hsa-miR-124-3p, hsa-miR-125a-3p, hsa-miR-125a-5p, hsa-miR-125b-2-3p, hsa-miR-125b-5p, hsa-miR-126-3p, hsa-miR-1260b, hsa-miR-128-3p, hsa-miR-129-5p, hsa-miR-1292-5p, hsa-miR-1296-5p, hsa-miR-1301-3p, hsa-miR-1307-3p, hsa-miR-130a-3p, hsa-miR-130b-3p, hsa-miR-130b-5p, hsa-miR-132-3p, hsa-miR-133b, hsa-miR-137-3p, hsa-miR-138-5p, hsa-miR-139-5p, hsa-miR-140-5p, hsa-miR-141-3p, hsa-miR-142-3p, hsa-miR-143-3p,
hsa-miR-145-5p, hsa-miR-146a-5p, hsa-miR-146b-5p, hsa-miR-148a-3p, hsa-miR-148b-3p, hsa-miR-149-5p, hsa-miR-151a-3p, hsa-miR-151a-5p, hsa-miR-152-3p, hsa-miR-155-5p, hsa-miR-15a-5p, hsa-miR-15b-5p, hsa-miR-16-5p, hsa-miR-17-3p, hsa-miR-17-5p, hsa-miR-181a-5p, hsa-miR-181b-5p, hsa-miR-181c-5p, hsa-miR-182-5p, hsa-miR-183-5p, hsa-miR-185-5p, hsa-miR-186-5p, hsa-miR-188-5p, hsa-miR-18a-3p, hsa-miR-18a-5p,
hsa-miR-1909-5p, hsa-miR-191-5p, hsa-miR-1914-5p, hsa-miR-192-5p, hsa-miR-193b-3p, hsa-miR-194-5p, hsa-miR-195-5p, hsa-miR-196a-5p, hsa-miR-196b-5p, hsa-miR-197-3p, hsa-miR-199a-3p, hsa-miR-199a-5p, hsa-miR-19a-3p, hsa-miR-19b-3p, hsa-miR-200a-3p, hsa-miR-200b-3p, hsa-miR-200c-3p, hsa-miR-204-5p, hsa-miR-205-5p, hsa-miR-20a-5p, hsa-miR-21-5p, hsa-miR-210-3p, hsa-miR-212-3p, hsa-miR-215-5p, hsa-miR-217-5p,
hsa-miR-218-5p, hsa-miR-22-3p, hsa-miR-221-3p, hsa-miR-222-3p, hsa-miR-223-3p, hsa-miR-224-5p, hsa-miR-23a-3p, hsa-miR-23b-3p, hsa-miR-24-3p, hsa-miR-25-3p, hsa-miR-26a-5p, hsa-miR-26b-5p, hsa-miR-27a-3p, hsa-miR-27b-3p, hsa-miR-28-3p, hsa-miR-28-5p, hsa-miR-296-3p, hsa-miR-296-5p, hsa-miR-29a-3p, hsa-miR-29b-3p, hsa-miR-29c-3p, hsa-miR-30a-3p, hsa-miR-30a-5p, hsa-miR-30b-3p, hsa-miR-30b-5p,
hsa-miR-30c-1-3p, hsa-miR-30c-5p, hsa-miR-30d-5p, hsa-miR-30e-5p, hsa-miR-31-5p, hsa-miR-32-5p, hsa-miR-3200-3p, hsa-miR-320a-3p, hsa-miR-320b, hsa-miR-320c, hsa-miR-324-3p, hsa-miR-324-5p, hsa-miR-326, hsa-miR-328-3p, hsa-miR-330-3p, hsa-miR-331-3p, hsa-miR-335-5p, hsa-miR-338-3p, hsa-miR-339-5p, hsa-miR-33a-5p, hsa-miR-340-3p, hsa-miR-340-5p, hsa-miR-342-3p, hsa-miR-346, hsa-miR-34a-5p,
hsa-miR-361-3p, hsa-miR-361-5p, hsa-miR-3620-3p, hsa-miR-365a-3p, hsa-miR-369-5p, hsa-miR-373-3p, hsa-miR-374b-5p, hsa-miR-375-3p, hsa-miR-376a-3p, hsa-miR-376c-3p, hsa-miR-378a-3p, hsa-miR-378a-5p, hsa-miR-378c, hsa-miR-383-5p, hsa-miR-421, hsa-miR-422a, hsa-miR-423-3p, hsa-miR-423-5p, hsa-miR-425-5p, hsa-miR-429, hsa-miR-454-3p, hsa-miR-455-3p, hsa-miR-484, hsa-miR-486-5p, hsa-miR-497-5p,
hsa-miR-500a-5p, hsa-miR-503-5p, hsa-miR-505-3p, hsa-miR-505-5p, hsa-miR-520c-3p, hsa-miR-532-3p, hsa-miR-550a-5p, hsa-miR-559, hsa-miR-589-3p, hsa-miR-590-3p, hsa-miR-605-5p, hsa-miR-615-3p, hsa-miR-625-5p, hsa-miR-652-3p, hsa-miR-659-3p, hsa-miR-661, hsa-miR-671-5p, hsa-miR-7-5p, hsa-miR-708-5p, hsa-miR-744-3p, hsa-miR-744-5p, hsa-miR-760, hsa-miR-766-3p, hsa-miR-769-3p, hsa-miR-769-5p,
hsa-miR-877-3p, hsa-miR-877-5p, hsa-miR-9-5p, hsa-miR-92a-1-5p, hsa-miR-92a-3p, hsa-miR-92b-3p, hsa-miR-92b-5p, hsa-miR-93-3p, hsa-miR-93-5p, hsa-miR-935, hsa-miR-940, hsa-miR-941, hsa-miR-943, hsa-miR-95-3p, hsa-miR-96-5p, hsa-miR-98-5p, hsa-miR-99a-5p, hsa-miR-99b-3p, hsa-miR-99b-5p
